Gene set: Noonan syndrome PTPN11
Species: Homo sapiens
Database: Enrichr library Rare Diseases AutoRIF Gene Lists
Set type: genes associated with a disease
Resource: https://amp.pharm.mssm.edu/geneshot/

Genes (136):
- FOXP1 (forkhead box P1)
- OLIG2 (oligodendrocyte transcription factor 2)
- CHD7 (chromodomain helicase DNA binding protein 7)
- F3 (coagulation factor III, tissue factor)
- DSPP (dentin sialophosphoprotein)
- DNMT1 (DNA methyltransferase 1)
- PTPN12 (protein tyrosine phosphatase non-receptor type 12)
- TBX20 (T-box transcription factor 20)
- ACR (acrosin)
- CCL3 (C-C motif chemokine ligand 3)
- BTLA (B and T lymphocyte associated)
- PTPN11 (protein tyrosine phosphatase non-receptor type 11)
- GHR (growth hormone receptor)
- KRAS (KRas proto-oncogene, GTPase)
- CD34 (CD34 molecule)
- IGHD (immunoglobulin heavy constant delta)
- PTMS (parathymosin)
- TCOF1 (treacle ribosome biogenesis factor 1)
- REN (renin)
- GAL (galanin and GMAP prepropeptide)
- EPHB2 (EPH receptor B2)
- PTPN6 (protein tyrosine phosphatase non-receptor type 6)
- MAP2K2 (mitogen-activated protein kinase kinase 2)
- GABRD (gamma-aminobutyric acid type A receptor subunit delta)
- POU5F1 (POU class 5 homeobox 1)
- KY (kyphoscoliosis peptidase)
- GRB2 (growth factor receptor bound protein 2)
- PI3 (peptidase inhibitor 3)
- STAT3 (signal transducer and activator of transcription 3)
- PTHLH (parathyroid hormone like hormone)
- PTPN1 (protein tyrosine phosphatase non-receptor type 1)
- CR2 (complement C3d receptor 2)
- SHOC2 (SHOC2 leucine rich repeat scaffold protein)
- EGFR (epidermal growth factor receptor)
- BRAF (B-Raf proto-oncogene, serine/threonine kinase)
- HRAS (HRas proto-oncogene, GTPase)
- ACTB (actin beta)
- A2ML1 (alpha-2-macroglobulin like 1)
- MPL (MPL proto-oncogene, thrombopoietin receptor)
- KMT2D (lysine methyltransferase 2D)
- TRIO (trio Rho guanine nucleotide exchange factor)
- SPRED2 (sprouty related EVH1 domain containing 2)
- GSK3B (glycogen synthase kinase 3 beta)
- SOX10 (SRY-box transcription factor 10)
- ANG (angiogenin)
- HP (haptoglobin)
- MMUT (methylmalonyl-CoA mutase)
- BCR (BCR activator of RhoGEF and GTPase)
- MIP (major intrinsic protein of lens fiber)
- CSF3R (colony stimulating factor 3 receptor)
- MAPK1 (mitogen-activated protein kinase 1)
- MPZL1 (myelin protein zero like 1)
- SHOX (SHOX homeobox)
- AKT1 (AKT serine/threonine kinase 1)
- PLK1 (polo like kinase 1)
- CA2 (carbonic anhydrase 2)
- MYPN (myopalladin)
- RPS6KA3 (ribosomal protein S6 kinase A3)
- NFATC4 (nuclear factor of activated T cells 4)
- CD33 (CD33 molecule)
- IGFBP3 (insulin like growth factor binding protein 3)
- MAPK3 (mitogen-activated protein kinase 3)
- NOTCH1 (notch receptor 1)
- TPO (thyroid peroxidase)
- NRAS (NRAS proto-oncogene, GTPase)
- MITF (melanocyte inducing transcription factor)
- TCF3 (transcription factor 3)
- MSC (musculin)
- PUF60 (poly(U) binding splicing factor 60)
- LARS1 (leucyl-tRNA synthetase 1)
- AMH (anti-Mullerian hormone)
- CBL (Cbl proto-oncogene)
- GAA (alpha glucosidase)
- GAB2 (GRB2 associated binding protein 2)
- TG (thyroglobulin)
- INS (insulin)
- RHO (rhodopsin)
- FLT3 (fms related receptor tyrosine kinase 3)
- DYRK1A (dual specificity tyrosine phosphorylation regulated kinase 1A)
- GH1 (growth hormone 1)
- GHSR (growth hormone secretagogue receptor)
- PITX2 (paired like homeodomain 2)
- NKX2-1 (NK2 homeobox 1)
- IHH (Indian hedgehog signaling molecule)
- GATA4 (GATA binding protein 4)
- YES1 (YES proto-oncogene 1, Src family tyrosine kinase)
- PTPN2 (protein tyrosine phosphatase non-receptor type 2)
- SRC (SRC proto-oncogene, non-receptor tyrosine kinase)
- EGF (epidermal growth factor)
- CD19 (CD19 molecule)
- NANOG (Nanog homeobox)
- RIT1 (Ras like without CAAX 1)
- CPTP (ceramide-1-phosphate transfer protein)
- SPRY1 (sprouty RTK signaling antagonist 1)
- TYR (tyrosinase)
- ADM (adrenomedullin)
- CTSK (cathepsin K)
- MAK (male germ cell associated kinase)
- PIK3R2 (phosphoinositide-3-kinase regulatory subunit 2)
- DMD (dystrophin)
- CDC73 (cell division cycle 73)
- FYN (FYN proto-oncogene, Src family tyrosine kinase)
- SPR (sepiapterin reductase)
- SH3BP2 (SH3 domain binding protein 2)
- AKT3 (AKT serine/threonine kinase 3)
- CIC (capicua transcriptional repressor)
- DNMT3B (DNA methyltransferase 3 beta)
- IGF1 (insulin like growth factor 1)
- NF2 (NF2, moesin-ezrin-radixin like (MERLIN) tumor suppressor)
- MTOR (mechanistic target of rapamycin kinase)
- STAT5B (signal transducer and activator of transcription 5B)
- FGFR1 (fibroblast growth factor receptor 1)
- SLC16A2 (solute carrier family 16 member 2)
- TBX5 (T-box transcription factor 5)
- SOX2 (SRY-box transcription factor 2)
- SPRED1 (sprouty related EVH1 domain containing 1)
- FOXC1 (forkhead box C1)
- FGF2 (fibroblast growth factor 2)
- SACS (sacsin molecular chaperone)
- PIK3CA (phosphatidylinositol-4,5-bisphosphate 3-kinase catalytic subunit alpha)
- SMARCB1 (SWI/SNF related BAF chromatin remodeling complex subunit B1)
- RHOA (ras homolog family member A)
- ELK1 (ETS transcription factor ELK1)
- IGF1R (insulin like growth factor 1 receptor)
- RAC1 (Rac family small GTPase 1)
- IGFALS (insulin like growth factor binding protein acid labile subunit)
- MYH6 (myosin heavy chain 6)
- MAP2K1 (mitogen-activated protein kinase kinase 1)
- JAK2 (Janus kinase 2)
- NF1 (neurofibromin 1)
- NKX2-5 (NK2 homeobox 5)
- SOS1 (SOS Ras/Rac guanine nucleotide exchange factor 1)
- GAB1 (GRB2 associated binding protein 1)
- RAF1 (Raf-1 proto-oncogene, serine/threonine kinase)
- BOLL (boule RNA binding protein)
- RASA2 (RAS p21 protein activator 2)
